Pathway: FGFR3c ligand binding and activation
Species: Rattus norvegicus
Database: Reactome, Enrichment Map gene sets
Identifier: R-RNO-190372.1
Note: members projected from human orthologs

Genes (13):
Fgf17 Fgf18 Fgf4 Fgf23 Fgf20 Fgf1 Fgf8 Fgf5 Fgf2 Galnt3 Fgfr3 Fgf16 Fgf9
